CHEMBL508928
Homo sapiens, DSigDB

Evidence: kinase inhibitor profiling, Roche panel

Targets (7):
- MAP4K5 (mitogen-activated protein kinase kinase kinase kinase 5): Ki 6.30957 nM
- LYN (LYN proto-oncogene, Src family tyrosine kinase): Ki 1.25893 nM
- RET (ret proto-oncogene): Ki 10.0 nM
- FLT1 (fms related receptor tyrosine kinase 1): Ki 1.0 nM
- NTRK3 (neurotrophic receptor tyrosine kinase 3): Ki 5.01187 nM
- FYN (FYN proto-oncogene, Src family tyrosine kinase): Ki 5.01187 nM
- KIT (KIT proto-oncogene, receptor tyrosine kinase): Ki 5.01187 nM
